# thioredoxin-dependent peroxiredoxin activity

Organism: Candida parapsilosis CDC317
Source: Gene Ontology annotations
Aspect: molecular function
Evidence codes: IEA electronic annotation

Catalysis of the reaction: [thioredoxin]-dithiol + a hydroperoxide = [thioredoxin]-disulfide + an alcohol + H2O.

Genes annotated directly (1):
- CPAR2_404840 (peroxiredoxin): enables, IEA

Further genes annotated to more specific terms (4):
- AHP2 (Ahp2p)
- CPAR2_402640 (peroxiredoxin family protein)
- CPAR2_603150 (glutathione peroxidase)
- TRP99 (Trp99p)

Identifier: GO:0140824
Parent terms: is a peroxiredoxin activity
Child terms with annotated genes: thioredoxin peroxidase activity (4)
